dandy-walker syndrome
Homo sapiens, Harmonizome dataset DISEASES Text-mining Gene-Disease Association Evidence Scores

OMIM mapping confirmed by DO. [SN]. (Human Disease Ontology, DOID_2785)

Set type: disease
Association: gene-disease associations from automated text-mining of biomedical literature
Measurement: association by text-mining

Genes (13):
PHF14 COXFA4 MIR4315-1 MIR4315-2 CPT2 TRPV6 NONO FSCN3 FSCN2 HLA-DMA FSCN1 CD163 CD68
